Organism: Mus musculus
Source: Rat Genome Database disease ontology annotations
Evidence codes: IAGP association of genotype and phenotype; IEP expression pattern; IMP mutant phenotype; ISO sequence orthology

Genes annotated directly (29):
- Ptcra (pre T cell antigen receptor alpha): ISO from ClinVar PMID:28492532
- Pex26 (peroxisomal biogenesis factor 26): ISO from CTD PMID:12851857
- Mrps10 (mitochondrial ribosomal protein S10): ISO from ClinVar PMID:19877282
- Phyh (phytanoyl-CoA hydroxylase): ISO PMID:10709665; ISO PMID:8954107
- Pex6 (peroxisomal biogenesis factor 6): ISO from CTD PMID:10408779; ISO from ClinVar PMID:10408779
- Pex5 (peroxisomal biogenesis factor 5): IMP PMID:11583975; IMP PMID:28866057; IMP PMID:9288097; 2 more
- Trem2 (triggering receptor expressed on myeloid cells 2): ISO from ClinVar PMID:19877282
- Polh (polymerase (DNA directed), eta (RAD 30 related)): ISO from ClinVar PMID:19877282
- Abcd3 (ATP-binding cassette, sub-family D member 3): ISO from CTD PMID:1301993; ISO PMID:1301993 | susceptibility, ISO PMID:1301993
- Pex3 (peroxisomal biogenesis factor 3): ISO from CTD PMID:10942428
- Abcc10 (ATP-binding cassette, sub-family C member 10): ISO from ClinVar PMID:19877282
- Hsd17b4 (hydroxysteroid (17-beta) dehydrogenase 4): ISO from CTD PMID:10343282
- Scp2 (sterol carrier protein 2, liver): ISO PMID:3555624
- Pex12 (peroxisomal biogenesis factor 12): ISO from ClinVar PMID:10527683; ISO from CTD PMID:26319495
- Nr5a1 (nuclear receptor subfamily 5, group A, member 1): ISO PMID:16141001
- Pex19 (peroxisomal biogenesis factor 19): ISO from CTD PMID:10051604
- Pex1 (peroxisomal biogenesis factor 1): IAGP from MouseDO; IMP PMID:24503136; IMP PMID:31207289; 3 more
- Gatad1 (GATA zinc finger domain containing 1): ISO from ClinVar PMID:10447258
- Pex16 (peroxisomal biogenesis factor 16): ISO from CTD PMID:11890679; ISO from ClinVar PMID:11890679
- Ppp2r5d (protein phosphatase 2, regulatory subunit B', delta): ISO from ClinVar PMID:19877282
- Cyp27a1 (cytochrome P450, family 27, subfamily a, polypeptide 1): IEP PMID:14673138
- Pex11b (peroxisomal biogenesis factor 11 beta): IAGP from MouseDO
- Mad2l1bp (MAD2L1 binding protein): ISO from ClinVar PMID:19877282
- Frs3 (fibroblast growth factor receptor substrate 3): ISO from ClinVar PMID:19877282
- Pex2 (peroxisomal biogenesis factor 2): IMP PMID:9288097; IMP PMID:9382874; ISO from ClinVar PMID:10528859; 1 more
- Il2 (interleukin 2): ISO PMID:21888010
- Pex10 (peroxisomal biogenesis factor 10): ISO from ClinVar PMID:10527683; ISO from CTD PMID:10862081; ISO from ClinVar PMID:10862081
- Pex13 (peroxisomal biogenesis factor 13): ISO from CTD PMID:10332040; ISO from ClinVar PMID:10332040
- Pex14 (peroxisomal biogenesis factor 14): ISO from CTD PMID:15146459

Further genes annotated to more specific terms (2):
Cfi, Mmut

Disease: Zellweger syndrome
A peroxisomal biogenesis disorder that is characterized by severe neurologic dysfunction, craniofacial abnormalities, and liver dysfunction, and biochemically by the absence of peroxisome and that has material basis in autosomal recessive inheritance of a mutation in the peroxisome biogenesis factor (PEX) genes.
Identifier: DOID:905
Synonyms: cerebro hepato renal syndrome; cerebrohepatorenal syndrome; congenital iron overload; PBD, ZSS; peroxisome biogenesis disorders, Zellweger syndrome spectrum; Zellweger's syndrome
Parent terms: is a autosomal recessive disease; is a peroxisomal biogenesis disorder; is a syndrome; is a liver disease; is a kidney disease; is a Metabolic Brain Diseases, Inborn; is a Multiple Abnormalities
Child terms with annotated genes: peroxisome biogenesis disorder 1A (5); peroxisome biogenesis disorder 2A (1); peroxisome biogenesis disorder 3A (1); peroxisome biogenesis disorder 4A (5); peroxisome biogenesis disorder 5A (1); peroxisome biogenesis disorder 6A (1); peroxisome biogenesis disorder 7A (1); peroxisome biogenesis disorder 8A (2); peroxisome biogenesis disorder 10A (1); peroxisome biogenesis disorder 11A (1); peroxisome biogenesis disorder 12A (1); peroxisome biogenesis disorder 13A (1); Cerebrohepatorenal Syndrome, Variant Types (1); Zellweger Leukodystrophy (2)
